Gene list: TG(20:2n6/18:3(6Z,9Z,12Z)/22:2(13Z,16Z))
Species: Homo sapiens
Database: Harmonizome dataset HMDB Metabolites of Enzymes
Link: http://www.hmdb.ca/metabolites/HMDB53475
Set type: metabolite
Association: protein-metabolite associations by manual literature curation
Measurement: association by literature curation

Genes (34):
APOA1, APOA4, APOA5, APOB, APOC3, APOE, CD36, CEL, CES1, CETP, CPT1A, CPT1B, CPT2, DGAT1, DGAT2, LIPA, LIPC, LIPE, LIPF, LIPG, LPL, MGLL, MOGAT1, MOGAT2, MOGAT3,
MTTP, P4HB, PLB1, PNLIP, PNLIPRP1, PNLIPRP2, PNPLA3, PNPLA4, SLC27A1
